LMTK2 (lemur tail kinase 2)
Homo sapiens, KEA3, BioGRID 2021 library

Content: binding partners from BioGRID

Interacting proteins (32):
- CDC14A (cell division cycle 14A)
- CDC25C (cell division cycle 25C)
- CDK5 (cyclin dependent kinase 5)
- DUSP14 (dual specificity phosphatase 14)
- DUSP19 (dual specificity phosphatase 19)
- DUSP29 (dual specificity phosphatase 29)
- DUSP6 (dual specificity phosphatase 6)
- ESR2 (estrogen receptor 2)
- ILKAP (ILK associated serine/threonine phosphatase)
- LMTK2 (lemur tail kinase 2)
- MTMR6 (myotubularin related protein 6)
- MYO6 (myosin VI)
- PPM1A (protein phosphatase, Mg2+/Mn2+ dependent 1A)
- PPM1F (protein phosphatase, Mg2+/Mn2+ dependent 1F)
- PPM1K (protein phosphatase, Mg2+/Mn2+ dependent 1K)
- PPP1CA (protein phosphatase 1 catalytic subunit alpha)
- PPP1CB (protein phosphatase 1 catalytic subunit beta)
- PPP1CC (protein phosphatase 1 catalytic subunit gamma)
- PPP1R2 (protein phosphatase 1 regulatory inhibitor subunit 2)
- PPP1R3A (protein phosphatase 1 regulatory subunit 3A)
- PPP3CB (protein phosphatase 3 catalytic subunit beta)
- PTPDC1 (protein tyrosine phosphatase domain containing 1)
- PTPN12 (protein tyrosine phosphatase non-receptor type 12)
- PTPN6 (protein tyrosine phosphatase non-receptor type 6)
- PTPRM (protein tyrosine phosphatase receptor type M)
- PTPRR (protein tyrosine phosphatase receptor type R)
- SLC34A2 (solute carrier family 34 member 2)
- SORT1 (sortilin 1)
- STYX (serine/threonine/tyrosine interacting protein)
- TPTE2 (transmembrane phosphoinositide 3-phosphatase and tensin homolog 2)
- TRIM25 (tripartite motif containing 25)
- VIRMA (vir like m6A methyltransferase associated)
